Set: Fetal Alcohol Spectrum Disorders
Species: Homo sapiens
Database: Enrichr library Rare Diseases AutoRIF Gene Lists
Set type: genes associated with a disease
Resource: https://amp.pharm.mssm.edu/geneshot/

Genes (166):
AGER, SQSTM1, TFAP2A, NOTCH1, MALL, CTCF, DNMT1, F9, TERT, UHRF1, GPI, TANK, RAX, APOE, IGFBP3, KIT, ADH1B, CGN, HP, IL2, NGF, MAG, FOXD3, SRC, MAL,
GLA, PRL, SRF, GLI2, EGR1, ID2, HEBP1, TLR4, ALDH2, TF, VEGFA, S100B, NRL, MKI67, GAL, BMP7, TTPA, RHOA, VILL, RAC1, TRPM2, PTH, CCL4, BAX, CA1,
CDK5, DIO3, BCL2, REN, IL10, RARS1, CNR2, NOS1, MYC, LUM, DLG4, MBP, PAX6, VANGL2, ARC, NOXO1, F2, CA3, AFP, PSD, POMC, SIAH1, TYR, CPM, SLC6A4,
OSCAR, ILK, GSK3B, CCR2, NFE2L2, ADM, C6, MAP2, GABRA5, IGF2R, CDC42, VIP, SFN, PFAS, GABRB3, GSC, POLE, BID, CASP3, UBC, PRKN, IL1B, MOS, ABR, CORT,
TFAP2C, MECP2, DCX, AKT1, TEC, BDNF, RHO, PGF, FOS, POU5F1, CD4, TPM3, LPO, CA2, F10, FGF2, CYP2E1, EN2, NES, ADNP, RAN, UBE3A, PTEN, GAN, CALB1,
NOXA1, CASP8, SERPINA6, PIP, IRS1, CCL2, ATF6, CX3CL1, RASGRF1, GPT, ERG, GFAP, BAK1, BAD, SNRPN, SOX2, CFP, PTCH1, FANCD2, CA4, MTOR, PLAT, TNF, GMDS, SHH,
IGF1R, PDGFRA, EGF, GAPDH, IGF2, MSC, IGF1, FAS, KY, L1CAM, CHAT, OTX2, AVP, GDNF, ACE, CDK2
